Organism: Sus scrofa
Source: Gene Ontology annotations
Aspect: biological process
Evidence codes: IEA electronic annotation

Genes annotated directly (1):
- CLN3 (CLN3 lysosomal/endosomal transmembrane protein, battenin): involved in, IEA

GO term: regulation of phagosome maturation
Any process that modulates the frequency, rate or extent of phagosome maturation.
Identifier: GO:1905162
Parent terms: is a regulation of organelle organization
Regulates: regulates phagosome maturation
